# ZNF366 (zinc finger protein 366) (part 2 of 3)

Organism: Homo sapiens
Source: GTRD 20.06
Method: at least one ChIP-seq meta-cluster of the factor in the promoter, -1000 to +100 bp from the transcription start site

Bound genes, continued:
ENSG00000253669, ENSG00000253701, ENSG00000254010, ENSG00000254027, ENSG00000254054, ENSG00000254233, ENSG00000254275, ENSG00000254454, ENSG00000254621, ENSG00000254635, ENSG00000254699, ENSG00000254829, ENSG00000254929, ENSG00000254992, ENSG00000255045, ENSG00000255057, ENSG00000255104, ENSG00000255121, ENSG00000255139, ENSG00000255198, ENSG00000255221, ENSG00000255354, ENSG00000255439, ENSG00000255443, ENSG00000255469,
ENSG00000255507, ENSG00000255508, ENSG00000255513, ENSG00000255519, ENSG00000255568, ENSG00000255606, ENSG00000255700, ENSG00000255872, ENSG00000255885, ENSG00000255966, ENSG00000255977, ENSG00000256030, ENSG00000256083, ENSG00000256125, ENSG00000256237, ENSG00000256540, ENSG00000256594, ENSG00000256633, ENSG00000256843, ENSG00000257065, ENSG00000257097, ENSG00000257252, ENSG00000257341, ENSG00000257355, ENSG00000257379,
ENSG00000257389, ENSG00000257477, ENSG00000257488, ENSG00000257497, ENSG00000257800, ENSG00000257878, ENSG00000258017, ENSG00000258082, ENSG00000258101, ENSG00000258186, ENSG00000258224, ENSG00000258256, ENSG00000258271, ENSG00000258311, ENSG00000258352, ENSG00000258376, ENSG00000258404, ENSG00000258476, ENSG00000258611, ENSG00000258620, ENSG00000258810, ENSG00000258999, ENSG00000259088, ENSG00000259171, ENSG00000259319,
ENSG00000259349, ENSG00000259374, ENSG00000259609, ENSG00000259641, ENSG00000259677, ENSG00000259717, ENSG00000259826, ENSG00000259838, ENSG00000259867, ENSG00000259923, ENSG00000259943, ENSG00000259953, ENSG00000260005, ENSG00000260101, ENSG00000260156, ENSG00000260219, ENSG00000260265, ENSG00000260352, ENSG00000260371, ENSG00000260493, ENSG00000260657, ENSG00000260742, ENSG00000260778, ENSG00000260828, ENSG00000260851,
ENSG00000260861, ENSG00000261067, ENSG00000261202, ENSG00000261353, ENSG00000261375, ENSG00000261458, ENSG00000261471, ENSG00000261472, ENSG00000261485, ENSG00000261882, ENSG00000261884, ENSG00000261886, ENSG00000262097, ENSG00000262402, ENSG00000262633, ENSG00000262728, ENSG00000262810, ENSG00000263020, ENSG00000263212, ENSG00000263293, ENSG00000263503, ENSG00000263917, ENSG00000264031, ENSG00000264538, ENSG00000264772,
ENSG00000265179, ENSG00000265421, ENSG00000265798, ENSG00000265888, ENSG00000266149, ENSG00000266202, ENSG00000266981, ENSG00000266989, ENSG00000267047, ENSG00000267121, ENSG00000267148, ENSG00000267174, ENSG00000267265, ENSG00000267299, ENSG00000267322, ENSG00000267385, ENSG00000267395, ENSG00000267416, ENSG00000267519, ENSG00000267532, ENSG00000267550, ENSG00000267604, ENSG00000267624, ENSG00000267653, ENSG00000267689,
ENSG00000267699, ENSG00000267952, ENSG00000267990, ENSG00000268364, ENSG00000268643, ENSG00000268711, ENSG00000268758, ENSG00000268804, ENSG00000268849, ENSG00000269181, ENSG00000269303, ENSG00000269588, ENSG00000269961, ENSG00000270024, ENSG00000270202, ENSG00000270257, ENSG00000270281, ENSG00000270299, ENSG00000270330, ENSG00000270344, ENSG00000270354, ENSG00000270504, ENSG00000270562, ENSG00000270604, ENSG00000270673,
ENSG00000270711, ENSG00000270846, ENSG00000270927, ENSG00000270982, ENSG00000271018, ENSG00000271022, ENSG00000271086, ENSG00000271099, ENSG00000271200, ENSG00000271220, ENSG00000271361, ENSG00000271414, ENSG00000271418, ENSG00000271474, ENSG00000271650, ENSG00000271855, ENSG00000272053, ENSG00000272146, ENSG00000272192, ENSG00000272205, ENSG00000272250, ENSG00000272273, ENSG00000272277, ENSG00000272476, ENSG00000272502,
ENSG00000272525, ENSG00000272677, ENSG00000272721, ENSG00000272752, ENSG00000272822, ENSG00000272865, ENSG00000272894, ENSG00000273004, ENSG00000273025, ENSG00000273129, ENSG00000273269, ENSG00000273272, ENSG00000273345, ENSG00000273472, ENSG00000273537, ENSG00000273571, ENSG00000273596, ENSG00000273724, ENSG00000274020, ENSG00000274154, ENSG00000274212, ENSG00000274414, ENSG00000274430, ENSG00000274605, ENSG00000274760,
ENSG00000274827, ENSG00000274915, ENSG00000275017, ENSG00000275372, ENSG00000275406, ENSG00000275613, ENSG00000275646, ENSG00000276116, ENSG00000276208, ENSG00000276609, ENSG00000276784, ENSG00000277143, ENSG00000277444, ENSG00000277465, ENSG00000277544, ENSG00000277599, ENSG00000277602, ENSG00000277782, ENSG00000277994, ENSG00000278050, ENSG00000278144, ENSG00000278217, ENSG00000278330, ENSG00000278382, ENSG00000278813,
ENSG00000278883, ENSG00000278969, ENSG00000279016, ENSG00000279109, ENSG00000279154, ENSG00000279161, ENSG00000279183, ENSG00000279198, ENSG00000279212, ENSG00000279229, ENSG00000279250, ENSG00000279271, ENSG00000279302, ENSG00000279322, ENSG00000279334, ENSG00000279344, ENSG00000279366, ENSG00000279407, ENSG00000279491, ENSG00000279520, ENSG00000279576, ENSG00000279583, ENSG00000279599, ENSG00000279611, ENSG00000279631,
ENSG00000279641, ENSG00000279692, ENSG00000279716, ENSG00000279742, ENSG00000279767, ENSG00000279775, ENSG00000279811, ENSG00000279821, ENSG00000279846, ENSG00000279907, ENSG00000279913, ENSG00000279916, ENSG00000279940, ENSG00000280053, ENSG00000280104, ENSG00000280132, ENSG00000280138, ENSG00000280140, ENSG00000280152, ENSG00000280161, ENSG00000280194, ENSG00000280229, ENSG00000280233, ENSG00000280277, ENSG00000280326,
ENSG00000280987, ENSG00000281039, ENSG00000281348, ENSG00000282111, ENSG00000282432, ENSG00000282950, ENSG00000283040, ENSG00000283138, ENSG00000283189, ENSG00000283299, ENSG00000283321, ENSG00000283445, ENSG00000283485, ENSG00000283535, ENSG00000283553, ENSG00000283563, ENSG00000283618, ENSG00000283619, ENSG00000283657, ENSG00000283663, ENTPD1, ENTPD3-AS1, EOLA1, EOLA1-DT, EPAS1,
EPB41L2, EPB41L3, EPB41L4A, EPC2, EPCIP-AS1, EPDR1, EPHB1, EPHB6, EPOR, EPS15, EPS15-AS1, EPS15L1, EPS8, EPS8L1, ERAL1, ERAP1, ERAP2, ERBB2, ERBB3, ERBIN, ERCC1, ERCC4, ERCC5, ERF, ERG,
ERI2, ERICH1, ERICH5, ERICH6, ERICH6-AS1, ERLEC1, ERMARD, ERP29, ERV3-1, ESAM, ESAM-AS1, ESPNL, ESR1, ESR2, ESRRA, ESYT1, ESYT2, ETF1, ETFB, ETNK1-DT, ETS1, ETS2, ETV3, ETV5, ETV6,
EVA1B, EVI5, EVL, EWSAT1, EWSR1, EXD1, EXOC1, EXOC2, EXOC3, EXOC5, EXOC6, EXOC6B, EXOSC3, EXOSC4, EXT2, EXTL2, EYA1, EYA4, EZR, F11, FAAP100, FABP5, FABP6, FADS1, FADS2,
FAF1, FAM107B, FAM110A, FAM111A, FAM120C, FAM131B, FAM133B, FAM135A-AS1, FAM13A, FAM149B1, FAM151B, FAM151B-DT, FAM167A, FAM167B, FAM168A, FAM168B, FAM174B, FAM174C, FAM181A, FAM186A, FAM187B2P, FAM204A, FAM20B, FAM20C, FAM218A,
FAM21EP, FAM228B, FAM234A, FAM241B, FAM41C, FAM78A, FAM86DP, FAM99B, FANCA, FANCE, FANK1, FANK1-AS1, FAR2-AS1, FAS, FASN, FASTK, FASTKD5, FBLIM1, FBLN1, FBN1, FBN1-DT, FBN2, FBXL13, FBXL14, FBXL19,
FBXL19-AS1, FBXL5, FBXO11, FBXO16, FBXO24, FBXO25, FBXO31, FBXO33, FBXO34, FBXO34-AS1, FBXO36, FBXO38, FBXO46, FBXW7, FCAMR, FCER1G, FCER2, FCGR2A, FCGRT, FCHO1, FCHSD1, FCMR, FCRLB, FDXACB1, FEM1B,
FENDRR, FER1L4, FERMT3, FEZ2, FEZF1-AS1, FFAR2, FFAR4, FGD4, FGD5-AS1, FGF13, FGF7, FGFR1, FGFR1OP2, FGGY, FHIP1B, FHOD1, FIBCD1, FIGN, FILIP1, FIZ1, FKBP15, FKBP1A, FKBP1B, FKBP2, FKBP4,
FLAD1, FLI1, FLJ13224, FLNC-AS1, FLOT1, FLT1P1, FLT3, FLT4, FMC1, FMC1-LUC7L2, FMN1, FMNL1, FMNL2, FNDC1, FNIP2, FOCAD, FOLR2, FOS, FOSL2, FOXF1, FOXK1, FOXK2, FOXM1, FOXN2, FOXN3,
FOXN3-AS1, FOXO3, FOXO4, FOXP1, FOXP2, FOXP4, FOXP4-AS1, FPGS, FPR1, FPR2, FPR3, FRAS1, FRMD4A, FRMD4B, FRMD5, FRYL, FSCN1, FSCN3, FSD1L, FSIP1, FST, FTH1, FTSJ3, FUCA1, FUNDC1,
FUS, FUT4, FUT6, FUT8, FXR2, FXYD1, FXYD5, FXYD6, FXYD7, FYB1, FYN, FZD1, FZD2, FZR1, G0S2, G3BP2, G6PC3, GAB1, GABARAPL1, GABBR1, GABRA2, GAD1, GADD45A, GADD45B, GAK,
GAL3ST4, GALK1, GALNT12, GALNT18-AS1, GALNT6, GALNT8, GAMT, GAN, GAP43, GAPDH, GAPLINC, GAPT, GARIN2, GART, GAS2, GAS5, GAS7, GASK1B, GASK1B-AS1, GATA3, GATA3-AS1, GATA5, GATAD2B, GATB, GATM,
GBA1, GBA2, GBGT1, GBP4, GCAT, GCC1, GCH1, GCHFR, GCNT2, GCNT2P1, GCNT3, GCSAM, GDAP2, GDE1, GDF11, GDI1, GDI2, GEMIN6, GEMIN8, GET4, GFAP, GFI1B, GFM1, GFOD1, GFPT1,
GFRA1, GFRA2, GGA1, GGA2, GGCTP1, GGCX, GGPS1, GHET1, GHRL, GIGYF2, GIPR, GIRGL, GJA5, GKAP1, GLA, GLCE, GLDC, GLE1, GLG1, GLI1, GLI3, GLIPR1, GLIPR1L2, GLO1, GLUL,
GLYAT, GLYATL1-AS1, GM2A, GMDS, GMFG, GMPR2, GNA12, GNA13, GNA15-DT, GNAI1, GNAI2, GNAL, GNAQ, GNAS, GNB1, GNB1-DT, GNB2, GNB4, GNG12-AS1, GNG2, GNG5, GNG8, GNL3, GNPDA2, GNS,
GOLGB1, GOLIM4, GOLM2, GON7, GORASP2, GOSR1, GOSR2, GPA33, GPANK1, GPAT3, GPATCH11, GPATCH8, GPBP1, GPBP1L1, GPC6, GPCPD1, GPD2, GPHN, GPN3, GPNMB, GPR132, GPR137, GPR141, GPR156, GPR161,
GPR162, GPR17, GPR34, GPR35, GPR4, GPR63, GPR82, GPR84, GPR85, GPRC5A, GPRC5D-AS1, GPS2P2, GPSM3, GPX3, GPX4, GRAMD1A, GRAMD1B, GRAMD2B, GRAMD4, GRB2, GREB1L-AS1, GREP1, GRIK5, GRIN2B, GRIP1,
GRK2, GRK3, GRK3-AS1, GRM7, GRN, GS1-204I12.4, GSAP, GSDMA, GSDMB, GSDMD, GSE1, GSG1, GSK3B, GSK3B-DT, GSN, GSTA4, GSTO1, GSTO2, GTF2A1-AS1, GTF2B, GTF2F1, GTF2H1, GTF2H4, GTF2I, GTF2IRD1,
GTF2IRD2B, GTF3C2, GTF3C2-AS2, GTF3C6, GTPBP2, GTPBP3, GTPBP4, GUCY2D, GVQW3, GXYLT1, GXYLT2, GYPC, GYS1, H1-10, H1-3, H1-4, H2AC10P, H2AC21, H2AC8, H2AZ1, H2BC10, H2BC18, H2BC21, H2BC5, H2BC8,
H2BC9, H3-3B, H3C9P, H4C12, H4C8, H6PD, HACD2, HACE1, HADHA, HAL, HAMP, HAPSTR1, HARBI1, HARS2, HAS2, HAS2-AS1, HAX1, HBD, HBP1, HCFC1, HCG18, HCG20, HCG22, HCG25, HCG27,
HCRT, HDAC7, HDAC9, HDDC2, HDGFL2, HDHD3, HDLBP, HEATR5A, HEATR5A-DT, HEATR5B, HECTD2, HECW1, HECW1-IT1, HECW2, HELLS, HELZ, HELZ2, HEPHL1, HERC1, HERC2P9, HERC3, HERC4, HERC5, HERC6, HES6,
HEXB, HEXIM1, HEY2, HFE, HGD, HGF, HGSNAT, HHLA2, HIBADH, HIBCH, HINFP, HINT1, HIP1R, HIPK1, HIPK3, HIRA, HISLA, HIVEP2, HJV, HK2, HK3, HLA-A, HLA-DMA, HLA-DMB, HLA-DOA,
HLA-DQA1, HLA-DRA, HLA-DRB5, HLA-E, HLA-F, HLX, HMBOX1, HMCN1, HMGA2, HMGB1, HMGB2, HMGB3P26, HMGCR, HMGN1, HMGN1P15, HMGN2, HMGN4, HMGN5, HNF1B, HNMT, HNRNPA1, HNRNPA1P49, HNRNPA2B1, HNRNPA3, HNRNPAB,
HNRNPC, HNRNPD, HNRNPF, HNRNPH1, HNRNPH2, HNRNPH3, HNRNPK, HNRNPL, HNRNPM, HNRNPUL1, HOMER1, HOMEZ, HOOK1, HOOK3, HOPX, HOXA-AS3, HOXA1, HOXA10-AS, HOXA10-HOXA9, HOXA13, HOXA2, HOXA9, HOXB5, HOXB9, HOXC-AS1,
HOXC13, HOXC5, HOXC9, HOXD11, HPGDS, HPS5, HPS6, HPSE, HPX, HR, HRH1, HRH2, HRK, HS2ST1, HS3ST1, HSBP1L1, HSD11B1, HSD11B1-AS1, HSD17B12, HSD17B13, HSD17B14, HSF4, HSPA13, HSPA1A, HSPA1B,
HSPA1L, HSPA6, HSPA8, HSPD1, HSPE1, HSPE1-MOB4, HTATSF1, HTR3A, HTR3D, HTR7, HUNK, HUS1, HYI, HYI-AS1, IAH1, IARS1, IBA57, IBA57-DT, ICA1L, ICAM1, ICE2, ID2, ID2-AS1, ID4, IDH1,
IDH1-AS1, IDNK, IDO1, IDS, IER2, IFFO1, IFI16, IFI27L2, IFI30, IFIT2, IFNAR1, IFNB1, IFNGR1, IFNGR2, IFT38, IFT88, IGF1R, IGF2BP2, IGF2BP2-AS1, IGFBP6, IGFL3, IGFL4, IGLV3-19, IGSF6, IKBKE,
IKZF1, IKZF4, IL10, IL10RA, IL11, IL12RB1, IL16, IL17RD, IL18BP, IL18R1, IL19, IL1A, IL1B, IL1R1, IL1RAP, IL1RN, IL21R, IL36RN, IL38, IL3RA, IL40, IL4I1, IL4R, IL6R, IL6R-AS1,
IL6ST-DT, IL7, IL7R, ILDR2, ILF2, ILRUN, ILRUN-AS1, IMMT, IMP3, IMP4, IMPA1, IMPDH1, IMPDH1P10, INAVA, ING1, ING3, INHA, INHBA, INKA2, INO80C, INO80E, INPP5B, INPP5D, INPP5F, INSRR,
INSYN2B, INTS13, INTS14, INTS2, INTS4, INTS6, INTS6-AS1, INTS8, INTS9, INTU, IP6K2, IPCEF1, IPO5, IPO7, IPO8, IQCN, IQGAP1, IQGAP2, IQSEC3P3, IQUB, IRAK3, IREB2, IRF2, IRF2-DT, IRF2BP2,
IRF3, IRF4, IRF8, IRX3, IRX5, IRX6, ISCA2, ISG20, ISG20L2, ISL2, IST1, ISYNA1, ITFG1, ITGA1, ITGA11, ITGA2, ITGA3, ITGA4, ITGA5, ITGA7, ITGA9-AS1, ITGAE, ITGAL, ITGAM, ITGAV,
ITGB1, ITGB1-DT, ITGB2, ITGB3BP, ITGB5, ITGB7, ITGB8, ITM2C, ITPKA, ITPKB, ITPKB-IT1, ITPR1, ITPR1-DT, ITPR2, ITPRID2, ITPRIP, ITSN1, IVD, IVNS1ABP, IWS1, IZUMO4, JADE2, JAK2, JAML, JARID2,
JARID2-AS1, JDP2, JMJD1C, JPH4, JPT1, JPX, JTBP1, JUN, JUNB, JUND, KALRN, KANK1, KANSL1, KANSL1-AS1, KANSL1L, KANSL2, KAT5, KAT6A, KATNBL1, KBTBD4, KBTBD7, KBTBD8, KCNA3, KCNA6, KCNA6-AS1,
KCNA7, KCNB1, KCNC3, KCNE1, KCNE2, KCNE3, KCNG1, KCNIP1-OT1, KCNIP2-AS1, KCNIP3, KCNJ10, KCNJ5, KCNJ5-AS1, KCNK1, KCNK15, KCNK6, KCNMA1, KCNMB1, KCNMB3, KCNN4, KCNQ1, KCNS3, KCNT1, KCTD17, KCTD19,
KCTD21, KCTD9, KDM2A, KDM2B, KDM3A, KDM4B, KDM5A, KDM5C, KDM6B, KDM7A, KDM7A-DT, KHDRBS1, KIAA0319, KIAA0586, KIAA0930, KIAA1328, KIAA1586, KIAA1614, KIAA1755, KIAA2013, KIF13A, KIF1B, KIF2A, KIRREL1, KISS1,
KLF11, KLF13, KLF2, KLF2-DT, KLF3, KLF4, KLF4P1, KLF5, KLF6, KLF7, KLHDC9, KLHL2, KLHL20, KLHL22, KLHL24, KLHL27, KLHL31, KLHL36, KLHL6, KLK10, KLK2, KLK4, KLK5, KLK6, KLRD1,
KLRG1, KLRK1, KMO, KMT2A, KMT2B, KMT2D, KMT2E, KMT5A, KNL1, KNSTRN, KNTC1, KPNA4, KPNA6, KPNB1, KPNB1-DT, KRABD3, KRABD5, KRAS, KRCC1, KREMEN2, KRI1, KRT15, KRT18, KRT18P48, KRT19P2,
KRT71, KRT75, KRT8, KRT80, KRTAP1-3, KRTAP16-1, KSR2, KYAT1, KYAT3, KYNU, L1TD1, L2HGDH, L3MBTL2, L3MBTL3, L3MBTL4-AS1, LACTB, LAG3, LAMA3, LAMA4, LAMB1, LAMB2, LAMC1, LAMP1, LAMTOR1, LAMTOR4,
LAP3, LAPTM5, LARGE1, LARGE1-AS1, LARP1, LARP1BP2, LASP1, LAT2, LAX1, LBH, LBR, LBX1-AS1, LCOR, LCP1, LCTL, LDAF1, LDAH, LDB1, LDB2, LDHA, LDHB, LDLRAD3, LDLRAD4, LDLRAD4-AS3, LDLRAP1,
LEF1, LEF1-AS1, LEKR1, LENG8, LENG8-AS1, LFNG, LGALS1, LGALS12, LGALS3, LGALS8-AS1, LGALS9C, LGI4, LGR6, LHFPL2, LHFPL6, LHX1, LHX1-DT, LHX9, LIG1, LILRA1, LILRB1, LILRB2, LILRB4, LIMA1, LIMCH1,
LIMK1, LIMS1, LIMS2, LIN28B, LIN52, LIN54, LIN7B, LINC-PINT, LINC00106, LINC00114, LINC00158, LINC00426, LINC00484, LINC00506, LINC00515, LINC00540, LINC00589, LINC00607, LINC00629, LINC00656, LINC00662, LINC00667, LINC00687, LINC00838, LINC00847,
LINC00853, LINC00869, LINC00881, LINC00885, LINC00886, LINC00910, LINC00937, LINC00941, LINC00960, LINC00964, LINC00970, LINC00996, LINC01003, LINC01010, LINC01011, LINC01013, LINC01089, LINC01091, LINC01095, LINC01121, LINC01126, LINC01132, LINC01144, LINC01145, LINC01152,
LINC01168, LINC01176, LINC01227, LINC01252, LINC01258, LINC01275, LINC01303, LINC01305, LINC01333, LINC01392, LINC01410, LINC01426, LINC01480, LINC01482, LINC01485, LINC01504, LINC01506, LINC01535, LINC01537, LINC01592, LINC01614, LINC01623, LINC01635, LINC01664, LINC01758,
LINC01762, LINC01778, LINC01779, LINC01780, LINC01806, LINC01844, LINC01852, LINC01888, LINC02015, LINC02076, LINC02090, LINC02099, LINC02202, LINC02205, LINC02244, LINC02245, LINC02288, LINC02304, LINC02356, LINC02391, LINC02404, LINC02412, LINC02453, LINC02454, LINC02470,
LINC02554, LINC02608, LINC02611, LINC02614, LINC02615, LINC02724, LINC02757, LINC02762, LINC02777, LINC02798, LINC02828, LINC02898, LINC02901, LINC02985, LINC02987, LINC03042, LINC03140, LINC03143, LINC03146, LINS1, LITAF, LITATS1, LMBR1L, LMF1, LMLN,
LMNA, LMNB1, LMNB1-DT, LMO2, LMO4, LMTK2, LNC-LBCS, LNCATV, LNCTAM34A, LNP1, LNX1, LNX2, LOC100130331, LOC100130357, LOC100130612, LOC100131496, LOC100289470, LOC100419046, LOC100419293, LOC100419318, LOC100420084, LOC100420944, LOC100422418, LOC100506235, LOC101926907,
LOC101926956, LOC101927018, LOC101927143, LOC101927572, LOC101927609, LOC101927702, LOC101927822, LOC101927847, LOC101928053, LOC101928093, LOC101928893, LOC101928924, LOC101929270, LOC101929756, LOC102723341, LOC105369728, LOC105370103, LOC105370489, LOC105371009, LOC105371279, LOC105371508, LOC105371734, LOC105372165, LOC105372558, LOC105372705,
LOC105373496, LOC105373888, LOC105374780, LOC105374971, LOC105375743, LOC105375903, LOC105375924, LOC105376070, LOC105376219, LOC105376314, LOC105376892, LOC105377155, LOC105378482, LOC107984574, LOC107984643, LOC107985020, LOC107985688, LOC107986837, LOC124900193, LOC124900198, LOC124900410, LOC124900431, LOC124900432, LOC124901355, LOC124902062,
LOC124902477, LOC124902596, LOC124902752, LOC124903670, LOC124904154, LOC124904498, LOC124904522, LOC124904613, LOC124904890, LOC124904917, LOC124905170, LOC124905716, LOC124906339, LOC124906343, LOC124909446, LOC153910, LOC283038, LOC392266, LOC613206, LONRF1, LOXHD1, LOXL1-AS1, LOXL3, LPAR1, LPGAT1-AS1,
LPIN3, LPP, LPP-AS2, LPXN, LRATD2, LRBA, LRCH3, LRFN3, LRG1, LRIG1, LRIG3, LRIT3, LRMDA, LRP1, LRP12, LRP3, LRP6, LRP8, LRRC25, LRRC27, LRRC28, LRRC34, LRRC36, LRRC37A5P, LRRC4,
LRRC4B, LRRC77P, LRRFIP2, LRRK1, LRRK2, LRSAM1, LRTM1, LRTM2, LSM12, LSM5, LSM8, LSP1, LSS, LTA4H, LTAP1, LTB4R, LTBP1, LTBP3, LTBP4, LTBR, LTC4S, LTN1, LUC7L3, LYAR, LYN,
LYPD5, LYRM1, LYRM9, LYSMD1, LYSMD3, LYST, LYVE1, LZIC, LZTS2, M1AP, MACF1, MACIR, MAFF, MAFG, MAGEF1, MAGI1, MAGI2, MAGI2-AS3, MAK, MALAT1, MALT1, MALT1-AS1, MAML1, MAML2, MAML3,
MAN1A2, MAN1C1, MAN2A2, MAP1LC3B, MAP1LC3B2, MAP1LC3C, MAP1S, MAP2, MAP2K2, MAP2K5, MAP2K6, MAP3K1, MAP3K11, MAP3K12, MAP3K13, MAP3K2, MAP3K2-DT, MAP3K20, MAP3K21, MAP3K7, MAP4K3, MAP4K3-DT, MAP4K4, MAP4K5, MAP7D1,
MAP7D3, MAPK14, MAPK4, MAPKAP1, MAPKAPK5, MARCHF1, MARCHF4, MARCHF5, MARCHF6, MARCHF6-DT, MARCHF7, MARCHF8, MARCHF9, MARCO, MARF1, MARK1, MARK2, MARK2P4, MARK4, MARS1, MARVELD1, MARVELD3, MASCRNA, MASP1, MAST2,
MASTL, MAT2A, MAT2B, MATK, MAX, MAZ, MB, MBD3, MBD5, MBD6, MBNL1, MBNL1-AS1, MBOAT1, MBOAT4, MBOAT7, MBP, MCC, MCCC1, MCEMP1, MCL1, MCM3AP-AS1, MCOLN3, MCRIP2, MCTP1, MCTP2,
MCTS1, MCU, MCUB, MCUR1, MDFIC, MDGA1, MDH1, MDK, MDM2, MDM4, MDN1, ME2, MECOM, MED12L, MED13L, MED14, MED16, MED23, MED27, MED30, MED6, MEF2A, MEF2C, MEF2C-AS1, MEF2D,
MEGF11, MEGF8, MEI1, MEIKIN, MEIS1, MEIS2, MEN1, MEPCE, MESP2, METAP2, Metazoa_SRP, METTL13, METTL17, METTL25, METTL25B, METTL9, MEX3B, MEX3C, MFAP2, MFN1, MFSD1, MFSD12, MFSD2A, MFSD6, MFSD8,
MGAT1, MGAT4EP, MGLL, MGRN1, MGST3, MIA3, MIB1, MICA, MICAL2, MICAL3, MICALL1, MICB, MICU2, MIER3, MIGA2, MILR1, MINDY1, MINK1, MIR100HG, MIR1207, MIR124-1HG, MIR1273C, MIR153-1, MIR155HG, MIR181A2HG,
MIR193A, MIR194-1, MIR219A1, MIR223HG, MIR22HG, MIR23A, MIR27A, MIR3142HG, MIR3155A, MIR3160-1, MIR3160-2, MIR3180-5, MIR3201, MIR320A, MIR320B1, MIR3613, MIR3651, MIR3665, MIR3678, MIR3681HG, MIR3912, MIR3925, MIR3945, MIR3945HG, MIR4276,
MIR4289, MIR4290, MIR4291, MIR4298, MIR4422HG, MIR4425, MIR4428, MIR4432HG, MIR4453HG, MIR4458HG, MIR4487, MIR4500HG, MIR4510, MIR4518, MIR4521, MIR4530, MIR4638, MIR4645, MIR4659B, MIR4706, MIR4727, MIR4733, MIR4733HG, MIR4736, MIR4777,
MIR4787, MIR4799, MIR4802, MIR500B, MIR5087, MIR5091, MIR548AC, MIR548AL, MIR548AW, MIR548H2, MIR5583-1, MIR583HG, MIR6090, MIR6165, MIR6737, MIR6812, MIR6821, MIR7-2, MIR759, MIR760, MIR766, MIR7845, MIR802, MIR8083, MIR9-1HG,
MIR933, MIR99AHG, MIRLET7I, MIRLET7IHG, MITF, MKKS, MKNK1, MKNK2, MKRN2, MKS1, MLF2, MLKL, MLLT1, MLLT10, MLLT6, MLST8, MLXIPL, MMADHC, MMD, MME, MMP14, MMP16, MMP7, MMP8, MMP9,
MNT, MOB3A, MOGS, MON2, MORF4L1, MORF4L2, MOV10, MPC2, MPG, MPI, MPO, MPP1, MPP2, MPZ, MPZL1, MR1, MRAS, MRC1, MRC2, MRFAP1, MROCKI, MROH2A, MROH7, MROH7-TTC4, MRPL1,
MRPL35, MRPL35P2, MRPL41, MRPL44, MRPL9, MRPS23, MRPS28, MRPS30, MRPS30-DT, MRPS9-AS1, MRTFA, MS4A18, MS4A4E, MS4A6A, MSANTD2, MSANTD2-AS1, MSANTD3, MSC, MSC-AS1, MSH3, MSL1, MSL2, MSL3, MSR1, MSRB1,
MSRB2, MSX1, MT-RNR1, MT-TF, MT-TP, MTARC2, MTATP6P26, MTCL1, MTCP1, MTCYBP23, MTDH, MTF2, MTG2, MTHFD1, MTHFD2L, MTIF2, MTMR11, MTMR14, MTMR2, MTMR9LP, MTND4LP11, MTOR, MTPN, MTR, MTRES1,
MTREX, MTRF1, MTUS1, MTUS2, MUC13, MUC16, MUC6, MUTYH, MX1, MX2, MXD1, MXI1, MYADM, MYB, MYBPC1, MYBPC2, MYC, MYCBP2, MYEOV, MYH11, MYH7B, MYL11, MYL12-AS1, MYL12B, MYL3,
MYL4, MYL6B, MYLIP, MYO15A, MYO15B, MYO18A, MYO18B, MYO19, MYO1B, MYO1B-AS1, MYO1C, MYO1D, MYO1E, MYO1G, MYO3B-AS1, MYO9B, MYOF, MYOM2, MYOM3, MYOZ1, MYOZ3, N4BP1, NAA50, NAA60, NAALADL2,
NAB1, NAB2, NABP1, NABP2, NACAD, NAE1, NAGA, NAGK, NAIF1, NAMPT, NAMPT-AS1, NAP1L1, NAT1, NAT10, NAT14, NBEA, NBPF11, NBPF12, NBPF15, NBPF9, NBR2, NCAM1, NCAM1-AS2, NCAPG2, NCBP1,
NCBP2L, NCBP3, NCF2, NCOA1, NCOA2, NCOA6, NCOA7, NCOR1, NCOR2, NCR1, NDC1, NDNF, NDP, NDRG1, NDRG2, NDST4, NDUFA8, NDUFA9, NDUFB1, NDUFC1, NDUFS2, NDUFS3, NDUFS7, NDUFV2, NDUFV2-AS1,
NEAT1, NECAB2, NECAP2, NECTIN2, NEDD4, NEDD4L, NEDD8, NEDD8-MDP1, NEDD9, NEK1, NEK11, NEK6, NEK7, NEK9, NEMP1, NENFP3, NEPRO-AS1, NEU3, NEUID, NEURL1-AS1, NEXN, NF1, NFAT5, NFATC3, NFE2L2,
NFIA, NFIC, NFIL3, NFIX, NFKB1, NFKBIA, NFKBID, NFKBIE, NFKBIL1, NFKBIZ, NFX1, NFYB, NFYC, NGFR, NGLY1, NHS, NHSL1, NIBAN1, NIBAN2, NIBAN3, NICN1, NIF3L1, NIFKP3, NINJ1, NINJ2,
NINJ2-AS1, NIPA2, NIPAL4, NIPBL, NIPSNAP2, NIT1, NKAIN4, NKAP, NKAPD1, NKAPL, NKD2, NKIRAS1, NKX2-2, NKX3-1, NLGN1, NLK, NLRC4, NLRC5, NLRP12, NLRP3, NME1, NME1-NME2, NME7, NMRAL2P, NOAZFP
